Gene set: six1
Organism: Homo sapiens
Source: Harmonizome dataset GeneRIF Biological Term Annotations
Set type: biological term
Association: gene-biological term associations from literature-supported statements describing functions of genes
Measurement: association by literature curation
SIX homeobox 1. The protein encoded by this gene is a homeobox protein that is similar to the Drosophila 'sine oculis' gene product. This gene is found in a cluster of related genes on chromosome 14 and is thought to be involved in limb development. Defects in this gene are a cause of autosomal dominant deafness type 23 (DFNA23) and branchiootic syndrome type 3 (BOS3). [provided by RefSeq, Jul 2008] (NCBI Entrez Gene Database, 6495)

Genes (24):
CD44 CDH1 CDKN2B CSRP3 EYA1 EYA2 EZR FBXO32 GDF15 HDAC5 MIR185 MIR204 MIR30B MUSTN1 NOTCH2 OTX2 PAX3 SALL1 SIX1 SIX5 SIX6 TGFB1 VEGFC ZEB1
